linear nevus sebaceous syndrome
Rattus norvegicus, Alliance of Genome Resources disease annotations

A syndrome characterized by sebaceous nevi typically on the face and associated with variable ipsilateral abnormalities of the central nervous system, ocular anomalies, and skeletal defects that has material basis in somatic mosaic mutations in the NRAS, HRAS, or KRAS genes on chromosomes 1p13.2, 11p15.5, or 12p12.1, respectively.

Identifier: DOID:0111530
Synonyms: epidermal nevus syndrome; Feuerstein Mims syndrome; inflammatory linear verrucose epidermal nevus; inflammatory linear verrucous epidermal naevus; Jadassohn nevus phakomatosis; Jadassohn Nevus Sebaceus
Parent terms: is a Neurocutaneous Syndromes; is a Nevus; is a Multiple Abnormalities
Evidence codes: IEA electronic annotation

Associated genes (4):
- Hras (HRas proto-oncogene, GTPase): implicated via orthology, IEA based on HRAS (Hsa)
- Hrasl1 (HRas proto-oncogene, GTPase like 1): implicated via orthology, IEA based on HRAS (Hsa)
- Kras (KRAS proto-oncogene, GTPase): implicated via orthology, IEA based on KRAS (Hsa)
- Nras (NRAS proto-oncogene, GTPase): implicated via orthology, IEA based on NRAS (Hsa)
